Organism: Homo sapiens
Source: Gene Ontology annotations
Aspect: molecular function
Evidence codes: IDA direct assay; IEA electronic annotation

Genes annotated directly (1):
- ARSG (arylsulfatase G): enables, IDA PMID:22689975; IEA

GO term: N-sulfoglucosamine-3-sulfatase activity
Catalysis of the hydrolysis of the 3-sulfate groups of the N-sulfo-D-glucosamine 3-O-sulfate units of heparin.
Identifier: GO:0033889
Parent terms: is a sulfuric ester hydrolase activity
